Organism: Drosophila melanogaster
Source: FlyEnrichr library GO Biological Process GeneRIF Predicted zscore
Set type: genes predicted for the term from their co-expression with genes already linked to it

Genes (12):
CycD, Ran, rig, polo, mod(mdg4), dup, Mcm10, Art1, nito, Pbp49, CoRest, polybromo

Set: nucleoside triphosphate biosynthetic process (GO:0009142)
